Organism: Macaca mulatta
Source: Gene Ontology annotations
Aspect: biological process
Further genes annotated only to more specific terms: 520
Evidence codes: IBA biological aspect of ancestor; IEA electronic annotation; IMP mutant phenotype

Genes annotated directly (1):
- TRIM5 (tripartite motif containing 5): involved in, IMP (has input UniProtKB:F6QIW8) PMID:25127057; IBA; IEA

Genes annotated directly: involved in, IEA (41):
- INS (insulin)
- DNAJB6 (DnaJ heat shock protein family (Hsp40) member B6)
- CASP3 (caspase 3)
- RAB14 (RAB14, member RAS oncogene family)
- MAP2 (microtubule associated protein 2)
- DZIP1L (DAZ interacting zinc finger protein 1 like)
- GSK3B (glycogen synthase kinase 3 beta)
- DLG1 (discs large MAGUK scaffold protein 1)
- HSP90AB1 (heat shock protein 90 alpha family class B member 1)
- MMD (monocyte to macrophage differentiation associated)
- CEP120 (centrosomal protein 120)
- STX6 (syntaxin 6)
- USP8 (ubiquitin specific peptidase 8)
- CSNK1E (casein kinase 1 epsilon)
- YWHAG (tyrosine 3-monooxygenase/tryptophan 5-monooxygenase activation protein gamma)
- DSG2 (desmoglein 2)
- BMPER (BMP binding endothelial regulator)
- RAB23 (RAB23, member RAS oncogene family)
- DSP (desmoplakin)
- TRIM46 (tripartite motif containing 46)
- DVL3 (dishevelled segment polarity protein 3)
- CELSR2 (cadherin EGF LAG seven-pass G-type receptor 2)
- DVL1 (dishevelled segment polarity protein 1)
- HSP90AA1 (heat shock protein 90 alpha family class A member 1)
- NKX3-1 (NK3 homeobox 1)
- STX10 (syntaxin 10)
- BORA (BORA aurora kinase A activator)
- TPR (translocated promoter region, nuclear basket protein)
- PTCH1 (patched 1)
- MAPK8 (mitogen-activated protein kinase 8)
- RAB9A (RAB9A, member RAS oncogene family)
- PICALM (phosphatidylinositol binding clathrin assembly protein)
- TRIM17 (tripartite motif containing 17)
- KHDC3L (KH domain containing 3 like, subcortical maternal complex member)
- ITGB3 (integrin subunit beta 3)
- SFN (stratifin)
- AAK1 (AP2 associated kinase 1)
- FKBP1A (FKBP prolyl isomerase 1A)
- SWAP70 (switching B cell complex subunit SWAP70)
- ADCYAP1 (adenylate cyclase activating polypeptide 1)
- MMD2 (monocyte to macrophage differentiation associated 2)

Genes annotated directly: involved in, IBA; IEA (4):
- A0A5F7ZV16
- PLEKHM2 (pleckstrin homology and RUN domain containing M2)
- TRIM22 (tripartite motif containing 22)
- VIP (vasoactive intestinal peptide)

Genes annotated directly: involved in, IBA (4):
CAMK1 GHRH RABGAP1L TMEM231

GO term: regulation of protein localization
Any process that modulates the frequency, rate or extent of any process in which a protein is transported to, or maintained in, a specific location.
Identifier: GO:0032880
Synonyms: regulation of cellular protein localisation; regulation of cellular protein localization; regulation of protein localisation
Parent terms: is a regulation of localization
Regulates: regulates intracellular protein localization
Child terms with annotated genes: regulation of establishment of protein localization (279); regulation of protein localization to lysosome (4); regulation of protein localization to cell-cell junction (6); regulation of protein localization to nucleus (88); regulation of protein localization to spindle pole body (1); regulation of protein localization to synapse (22); regulation of protein localization to microtubule (4); regulation of protein localization to cilium (12); regulation of protein localization to mitochondrion (13); negative regulation of protein localization (135); positive regulation of protein localization (290); regulation of protein localization to cell periphery (125); regulation of protein localization to centrosome (11); regulation of protein localization to chromosome, telomeric region (3); regulation of protein localization to phagocytic vesicle (2); regulation of protein localization to kinetochore (2); regulation of protein localization to membrane (134); regulation of protein localization to endoplasmic reticulum (3); regulation of protein localization to chromatin (12); regulation of protein localization to endosome (13); regulation of protein localization to cell leading edge (1); regulation of protein localization to cell surface (23)
